GO term: extrinsic component of presynaptic active zone membrane
Species: Mus musculus
Database: Gene Ontology annotations
Description: The component of the presynaptic active zone membrane consisting of gene products and protein complexes that are loosely bound to one of its surfaces, but not integrated into the hydrophobic region.
Identifier: GO:0098891
Parent terms: is a extrinsic component of presynaptic membrane; part of presynaptic active zone membrane
Aspect: cellular component
Evidence codes: IDA direct assay; IEA electronic annotation; IMP mutant phenotype; ISO sequence orthology

Genes annotated directly (3):
- Dgki (diacylglycerol kinase, iota): is active in, ISO
- Phb1 (prohibitin 1): is active in, ISO; IEA
- Rims1 (regulating synaptic membrane exocytosis 1): is active in, IDA (part of GABA-ergic synapse; part of hippocampal formation) PMID:29606581; IMP (part of GABA-ergic synapse; part of hippocampal formation) PMID:29606581
